Set: QGP-1
Species: Homo sapiens
Database: Harmonizome dataset COSMIC Cell Line Gene CNV Profiles
Description: Human pancreatic neuroendocrine tumor cell line. (BRENDA Tissue and Enzyme Source Ontology, BTO_0005500)
Set type: cell line
Association: gene-cell line associations by copy number variation of gene across cell lines
Measurement: copy number variation by microarray

High copy number (59):
- TAFA2 (TAFA chemokine like family member 2)
- FAABTP (fatty acid amide binding transmembrane protein)
- WIF1 (Wnt inhibitory factor 1)
- THAP2 (THAP domain containing 2)
- TBC1D15 (TBC1 domain family member 15)
- MRS2P2 (MRS2 pseudogene 2)
- ZFC3H1 (zinc finger C3H1-type containing)
- RAB21 (RAB21, member RAS oncogene family)
- TPH2 (tryptophan hydroxylase 2)
- TBC1D30 (TBC1 domain family member 30)
- LEMD3 (LEM domain containing 3)
- TRHDE-AS1 (TRHDE antisense RNA 1)
- TRHDE (thyrotropin releasing hormone degrading enzyme)
- IFNG (interferon gamma)
- RASSF3 (Ras association domain family member 3)
- LGR5 (leucine rich repeat containing G protein-coupled receptor 5)
- KCNMB4 (potassium calcium-activated channel subfamily M regulatory beta subunit 4)
- GNS (glucosamine (N-acetyl)-6-sulfatase)
- IL26 (interleukin 26)
- PTPRR (protein tyrosine phosphatase receptor type R)
- PTPRB (protein tyrosine phosphatase receptor type B)
- MIR548C (microRNA 548c)
- TSPAN8 (tetraspanin 8)
- LINC02389 (long independently transcribed non-coding RNA 2389)
- MIR548Z (microRNA 548z)
- IL22 (interleukin 22)
- RPSAP52 (ribosomal protein SA pseudogene 52)
- SAXO6 (stabilizer of axonemal microtubules 6)
- IRAK3 (interleukin 1 receptor associated kinase 3)
- CNOT2 (CCR4-NOT transcription complex subunit 2)
- LLPH (LLP homolog, long-term synaptic facilitation factor)
- TMBIM4 (transmembrane BAX inhibitor motif containing 4)
- MSRB3 (methionine sulfoxide reductase B3)
- HELB (DNA helicase B)
- DYRK2 (dual specificity tyrosine phosphorylation regulated kinase 2)
- GRIP1 (glutamate receptor interacting protein 1)
- HMGA2 (high mobility group AT-hook 2)
- CAND1 (cullin associated and neddylation dissociated 1)
- SNORA70G (small nucleolar RNA, H/ACA box 70G)
- RAP1B (RAP1B, member of RAS oncogene family)
- LOC100507250 (uncharacterized LOC100507250)
- RAB3IP (RAB3A interacting protein)
- BEST3 (bestrophin 3)
- LRRC10 (leucine rich repeat containing 10)
- NUP107 (nucleoporin 107)
- MIR1279 (microRNA 1279)
- MIR3913-1 (microRNA 3913-1)
- CPSF6 (cleavage and polyadenylation specific factor 6)
- MIR3913-2 (microRNA 3913-2)
- CCT2 (chaperonin containing TCP1 subunit 2)
- LYZ (lysozyme)
- YEATS4 (YEATS domain containing 4)
- FRS2 (fibroblast growth factor receptor substrate 2)
- SLC35E3 (solute carrier family 35 member E3)
- LOC100130075
- MDM2 (MDM2 proto-oncogene)
- CPM (carboxypeptidase M)
- ETNK1 (ethanolamine kinase 1)
- C2CD5 (C2 calcium dependent domain containing 5)

Low copy number (18):
NAV3, CYRIA, MDGA2, ZNF383, ZNF790, SAMD5, ZNF420, ZNF568, ZNF585A, ZNF345, ZNF829, ZNF585B, STXBP5, CNTN4, IL5RA, XRCC6P5, DIPK2B, KDM6A
